Organism: Mus musculus
Source: miEAA, miRTarBase mature

microRNAs (9):
- mmu-miR-1949
- mmu-miR-223-3p
- mmu-miR-26a-5p
- mmu-miR-26b-5p
- mmu-miR-30e-5p
- mmu-miR-34b-5p
- mmu-miR-425-5p
- mmu-miR-875-5p
- mmu-miR-9-5p

microRNA set: Ddx17
